Organism: Homo sapiens
Source: Enrichr library Rummagene signatures
Set type: gene sets mined from supplementary tables of open-access papers
Resource: https://rummagene.com/

Labelled down (123):
- KIR2DL1 (killer cell immunoglobulin like receptor, two Ig domains and long cytoplasmic tail 1)
- RUNX3 (RUNX family transcription factor 3)
- QDPR (quinoid dihydropteridine reductase)
- ZNF689 (zinc finger protein 689)
- ADCY9 (adenylate cyclase 9)
- EVL (Enah/Vasp-like)
- ARVCF (ARVCF delta catenin family member)
- KIR3DL1 (killer cell immunoglobulin like receptor, three Ig domains and long cytoplasmic tail 1)
- FOLR3 (folate receptor gamma)
- MYCL (MYCL proto-oncogene, bHLH transcription factor)
- CCR5 (C-C motif chemokine receptor 5)
- HLA-DRB1 (major histocompatibility complex, class II, DR beta 1)
- IL10RA (interleukin 10 receptor subunit alpha)
- KIR3DL3 (killer cell immunoglobulin like receptor, three Ig domains and long cytoplasmic tail 3)
- RTKN (rhotekin)
- FAM24A (family with sequence similarity 24 member A)
- TARS2 (threonyl-tRNA synthetase 2, mitochondrial)
- CLIC3 (CLIC family member 3)
- KIR3DP1 (killer cell immunoglobulin like receptor, three Ig domains pseudogene 1)
- TOGARAM2 (TOG array regulator of axonemal microtubules 2)
- PPP1R17 (protein phosphatase 1 regulatory subunit 17)
- PEA15 (proliferation and apoptosis adaptor protein 15)
- ADGRG1 (adhesion G protein-coupled receptor G1)
- DNMT1 (DNA methyltransferase 1)
- CXCR6 (C-X-C motif chemokine receptor 6)
- HLA-DRB4 (major histocompatibility complex, class II, DR beta 4)
- FAM53A (family with sequence similarity 53 member A)
- GPR153 (G protein-coupled receptor 153)
- S1PR5 (sphingosine-1-phosphate receptor 5)
- KIR2DS4 (killer cell immunoglobulin like receptor, two Ig domains and short cytoplasmic tail 4 (gene/pseudogene))
- RGS12 (regulator of G protein signaling 12)
- CYB561 (cytochrome b561)
- CDKN1C (cyclin dependent kinase inhibitor 1C)
- KIR2DL3 (killer cell immunoglobulin like receptor, two Ig domains and long cytoplasmic tail 3)
- KIR2DL2 (killer cell immunoglobulin like receptor, two Ig domains and long cytoplasmic tail 2)
- DAG1 (dystroglycan 1)
- ENTPD6 (ectonucleoside triphosphate diphosphohydrolase 6)
- TRIB2 (tribbles pseudokinase 2)
- NCAM1 (neural cell adhesion molecule 1)
- KIR2DS5 (killer cell immunoglobulin like receptor, two Ig domains and short cytoplasmic tail 5)
- ABHD6 (abhydrolase domain containing 6, acylglycerol lipase)
- CPLANE2 (ciliogenesis and planar polarity effector complex subunit 2)
- ULK2 (unc-51 like autophagy activating kinase 2)
- ARHGEF10L (Rho guanine nucleotide exchange factor 10 like)
- TMEM86A (transmembrane protein 86A)
- BAHD1 (bromo adjacent homology domain containing 1)
- ABTB3 (ankyrin repeat and BTB domain containing 3)
- KIR2DP1 (killer cell immunoglobulin like receptor, two Ig domains pseudogene 1)
- KIR2DS1 (killer cell immunoglobulin like receptor, two Ig domains and short cytoplasmic tail 1)
- CYP2S1 (cytochrome P450 family 2 subfamily S member 1)
- SYNE2 (spectrin repeat containing nuclear envelope protein 2)
- PIEZO1 (piezo type mechanosensitive ion channel component 1 (Er blood group))
- EXD2 (exonuclease 3'-5' domain containing 2)
- SBK1 (SH3 domain binding kinase 1)
- RTL6 (retrotransposon Gag like 6)
- SH2D1B (SH2 domain containing 1B)
- CTSW (cathepsin W)
- AJM1 (apical junction component 1 homolog)
- MYCLP1 (MYCL pseudogene 1)
- ABI3 (ABI family member 3)
- ARRB1 (arrestin beta 1)
- FAM78A (family with sequence similarity 78 member A)
- KIR2DS2 (killer cell immunoglobulin like receptor, two Ig domains and short cytoplasmic tail 2)
- ZC3H7B (zinc finger CCCH-type containing 7B)
- PRKX (protein kinase cAMP-dependent X-linked catalytic subunit)
- ZNF324 (zinc finger protein 324)
- ENG (endoglin)
- SLC46A1 (solute carrier family 46 member 1)
- HLA-DRB3 (major histocompatibility complex, class II, DR beta 3)
- HIVEP3 (HIVEP zinc finger 3)
- LGR6 (leucine rich repeat containing G protein-coupled receptor 6)
- EFL1 (elongation factor like GTPase 1)
- SPN (sialophorin)
- CSF1R (colony stimulating factor 1 receptor)
- DCTD (dCMP deaminase)
- PRKY (protein kinase Y-linked (pseudogene))
- CLEC10A (C-type lectin domain containing 10A)
- GIMAP6 (GTPase, IMAP family member 6)
- GSE1 (Gse1 coiled-coil protein)
- KIR2DL5B (killer cell immunoglobulin like receptor, two Ig domains and long cytoplasmic tail 5B)
- MPEG1 (macrophage expressed 1)
- HLA-DRB5 (major histocompatibility complex, class II, DR beta 5)
- ABL1 (ABL proto-oncogene 1, non-receptor tyrosine kinase)
- NAGPA (N-acetylglucosamine-1-phosphodiester alpha-N-acetylglucosaminidase)
- CASS4 (Cas scaffold protein family member 4)
- FASLG (Fas ligand)
- PRSS23 (serine protease 23)
- ZNF703 (zinc finger protein 703)
- TTYH2 (tweety family member 2)
- SCART1 (scavenger receptor family member expressed on T cells 1)
- ERBB2 (erb-b2 receptor tyrosine kinase 2)
- LLGL1 (LLGL scribble cell polarity complex component 1)
- CCDC88C (coiled-coil and HOOK domain protein 88C)
- TENT4A (terminal nucleotidyltransferase 4A)
- CX3CR1 (C-X3-C motif chemokine receptor 1)
- CHST7 (carbohydrate sulfotransferase 7)
- PLEKHF1 (pleckstrin homology and FYVE domain containing 1)
- PRF1 (perforin 1)
- UPK3A (uroplakin 3A)
- DUSP7 (dual specificity phosphatase 7)
- IL2RB (interleukin 2 receptor subunit beta)
- KCTD17 (potassium channel tetramerization domain containing 17)
- KIR2DS3 (killer cell immunoglobulin like receptor, two Ig domains and short cytoplasmic tail 3)
- ZNF324B (zinc finger protein 324B)
- KIR2DL4 (killer cell immunoglobulin like receptor, two Ig domains and long cytoplasmic tail 4)
- FOLR2 (folate receptor beta)
- TBX21 (T-box transcription factor 21)
- CD160 (CD160 molecule)
- DHX35 (DEAH-box helicase 35)
- TMEM63C (transmembrane protein 63C)
- SLC37A2 (solute carrier family 37 member 2)
- GIMAP5 (GTPase, IMAP family member 5)
- NSMCE3 (NSE3 component of SMC5/6 complex)
- FAM24B (family with sequence similarity 24 member B)
- CALHM2 (calcium homeostasis modulator family member 2)
- KIR3DL2 (killer cell immunoglobulin like receptor, three Ig domains and long cytoplasmic tail 2)
- RCC2 (regulator of chromosome condensation 2)
- ADRB2 (adrenoceptor beta 2)
- KIR3DS1 (killer cell immunoglobulin like receptor, three Ig domains and short cytoplasmic tail 1)
- KIR2DL5A (killer cell immunoglobulin like receptor, two Ig domains and long cytoplasmic tail 5A)
- DOCK10 (dedicator of cytokinesis 10)
- MED24 (mediator complex subunit 24)
- OSBPL5 (oxysterol binding protein like 5)

Gene list: PMC8202013-Table 5.xlsx-TableS5 DOWN-symbol
Study: PMC8202013
